Gene set: HYPOMYELINATING LEUKODYSTROPHY
Species: Homo sapiens
Database: Enrichr library ClinVar 2025
Set type: genes associated with a disease
Resource: https://www.ncbi.nlm.nih.gov/clinvar/

Genes (13):
AIMP1 GCDH GJC2 HIKESHI HSPD1 POLR1D POLR3A POLR3B PYCR2 RARS1 SNAP29 TUBB4A VPS11
